Disease: aplastic anemia
Species: Xenopus laevis
Database: Alliance of Genome Resources disease annotations
Description: A normocytic anemia that is characterized by a deficiency of red blood cells, white blood cells and platelets produced by bone marrow.
Identifier: DOID:12449
Synonyms: aplastic anemias; hypoplastic anemia; hypoplastic anemias
Parent terms: is a normocytic anemia; is a Bone Marrow Failure Disorders
Child terms with annotated genes: congenital hypoplastic anemia (71); sideroblastic anemia (18)
Evidence codes: IEA electronic annotation

Associated genes (27):
- prf1.L (perforin 1 L homeolog): implicated via orthology, IEA based on PRF1 (Hsa)
- ifng.L (interferon gamma L homeolog): implicated via orthology, IEA based on IFNG (Hsa)
- nbn.L (nibrin L homeolog): implicated via orthology, IEA based on NBN (Hsa)
- tnf.L (tumor necrosis factor L homeolog): implicated via orthology, IEA based on TNF (Hsa)
- cd86.S (T-lymphocyte activation antigen CD86 S homeolog): marker via orthology, IEA based on CD86 (Hsa)
- gata2.L (GATA binding protein 2 L homeolog): marker via orthology, IEA based on GATA2 (Hsa)
- ifng.S (interferon gamma S homeolog): implicated via orthology, IEA based on IFNG (Hsa)
- ephx1.S (epoxide hydrolase 1, microsomal (xenobiotic) S homeolog): implicated via orthology, IEA based on EPHX1 (Hsa)
- thpo.L (thrombopoietin L homeolog): implicated via orthology, IEA based on THPO (Hsa)
- anapc2.L (anaphase promoting complex subunit 2 L homeolog): marker via orthology, IEA based on ANAPC2 (Hsa)
- sbds.L (SBDS ribosome assembly guanine nucleotide exchange factor L homeolog): implicated via orthology, IEA based on SBDS (Hsa)
- tert.L (telomerase reverse transcriptase L homeolog): marker via orthology, IEA based on TERT (Hsa)
- thpo.S (thrombopoietin S homeolog): implicated via orthology, IEA based on THPO (Hsa)
- tgfb1.L (transforming growth factor beta 1 L homeolog): implicated via orthology, IEA based on TGFB1 (Hsa) | marker via orthology, IEA based on TGFB1 (Hsa)
- fas.S (Fas cell surface death receptor S homeolog): marker via orthology, IEA based on FAS (Hsa)
- dkc1.L (dyskeratosis congenita 1, dyskerin L homeolog): implicated via orthology, IEA based on DKC1 (Hsa)
- ephx1.L (epoxide hydrolase 1, microsomal (xenobiotic) L homeolog): implicated via orthology, IEA based on EPHX1 (Hsa)
- cd40lg.L (CD40 ligand (TNF superfamily, member 5, hyper-IgM syndrome) L homeolog): marker via orthology, IEA based on CD40LG (Hsa)
- tnf.S (tumor necrosis factor S homeolog): implicated via orthology, IEA based on TNF (Hsa)
- gata2.S (GATA binding protein 2 S homeolog): marker via orthology, IEA based on GATA2 (Hsa)
- tgfb1.S (transforming growth factor beta 1 S homeolog): implicated via orthology, IEA based on TGFB1 (Hsa) | marker via orthology, IEA based on TGFB1 (Hsa)
- gfi1b.L (growth factor independent 1B transcription repressor L homeolog): marker via orthology, IEA based on GFI1B (Hsa)
- gstm1.S (glutathione S-transferase mu 1 S homeolog): implicated via orthology, IEA based on GSTM1 (Hsa)
- cd86.L (T-lymphocyte activation antigen CD86 L homeolog): marker via orthology, IEA based on CD86 (Hsa)
- gstt1.L (glutathione S-transferase theta 1 L homeolog): implicated via orthology, IEA based on GSTT1 (Hsa)
- sbds.S (SBDS ribosome assembly guanine nucleotide exchange factor S homeolog): implicated via orthology, IEA based on SBDS (Hsa)
- cd40lg.S (CD40 ligand (TNF superfamily, member 5, hyper-IgM syndrome) S homeolog): marker via orthology, IEA based on CD40LG (Hsa)

Further genes annotated to more specific terms (82):
- rpl35a.L (ribosomal protein L35a L homeolog)
- glrx5.L (glutaredoxin 5 L homeolog)
- rps24.L (ribosomal protein S24 L homeolog)
- rps10.S (ribosomal protein S10 S homeolog)
- epo.L (erythropoietin L homeolog)
- rps29.L (ribosomal protein S29 L homeolog)
- rps15a.S (ribosomal protein S15a S homeolog)
- fance.L (FA complementation group E L homeolog)
- rpl15.L (ribosomal protein L15 L homeolog)
- rps26.L (ribosomal protein S26 L homeolog)
- rps19.L (ribosomal protein S19 L homeolog)
- rps17.S (ribosomal protein S17 S homeolog)
- rps19.S (ribosomal protein S19 S homeolog)
- rpl27.S (ribosomal protein L27 S homeolog)
- rpl27.L (ribosomal protein L27 L homeolog)
- rpl15.S (ribosomal protein L15 S homeolog)
- il10.S (interleukin 10 S homeolog)
- fancl.L (FA complementation group L L homeolog)
- rpl18.L (ribosomal protein L18 L homeolog)
- glrx5.S (glutaredoxin 5 S homeolog)
- rpl35.L (ribosomal protein L35 L homeolog)
- rps7.L (ribosomal protein S7 L homeolog)
- fancf.L (FA complementation group F L homeolog)
- rpl26l1.S (ribosomal protein L26 like 1 S homeolog)
- hspa9.S (heat shock protein family A (Hsp70) member 9 S homeolog)
- tsr2.L (TSR2, 20S rRNA accumulation, homolog L homeolog)
- fancc.L (FA complementation group C L homeolog)
- tsr2.S (TSR2, 20S rRNA accumulation, homolog S homeolog)
- slc25a38.S (solute carrier family 25 member 38 S homeolog)
- pus1.L (pseudouridylate synthase 1 L homeolog)
- rpl11.L (ribosomal protein L11 L homeolog)
- epo.S (erythropoietin S homeolog)
- fancd2.L (FA complementation group D2 L homeolog)
- brca1.L (breast cancer 1 L homeolog)
- fancg.S (FA complementation group G S homeolog)
- brca2.L (BRCA2, DNA repair associated L homeolog)
- abcb7.L (ATP binding cassette subfamily B member 7 L homeolog)
- rpl5.L (ribosomal protein L5 L homeolog)
- yars2.L (tyrosyl-tRNA synthetase 2 L homeolog)
- rfwd3.S (ring finger and WD repeat domain 3 S homeolog)
- calr.S (calreticulin homeolog S)
- rps15a.L (ribosomal protein S15a L homeolog)
- mad2l2.S (mitotic arrest deficient 2 like 2 S homeolog)
- rpl18.S (ribosomal protein L18 S homeolog)
- gh1.S (growth hormone 1 S homeolog)
- rad51.S (RAD51 recombinase S homeolog)
- rad51c.L (RAD51 paralog C L homeolog)
- heatr3.L (HEAT repeat containing 3 L homeolog)
- faap100.L (FA core complex associated protein 100 L homeolog)
- rps29.S (ribosomal protein S29 S homeolog)
- slc25a38.L (solute carrier family 25 member 38 L homeolog)
- rpl26l1.L (ribosomal protein L26 like 1 L homeolog)
- rpl35.S (ribosomal protein L35 S homeolog)
- rps10.L (ribosomal protein S10 L homeolog)
- rpl11.S (ribosomal protein L11 S homeolog)
- rps17.L (ribosomal protein S17 L homeolog)
- rpl5.S (ribosomal protein L5 S homeolog)
- palb2.S (partner and localizer of BRCA2 S homeolog)
- ube2t.S (ubiquitin conjugating enzyme E2T S homeolog)
- slx4.L (SLX4 structure-specific endonuclease subunit L homeolog)
- palb2.L (partner and localizer of BRCA2 L homeolog)
- pus1.S (pseudouridylate synthase 1 S homeolog)
- rad51.L (RAD51 recombinase L homeolog)
- rps7.S (ribosomal protein S7 S homeolog)
- fanca.L (FA complementation group A L homeolog)
- trnt1.S (tRNA nucleotidyl transferase, CCA-adding, 1 S homeolog)
- brip1.L (BRCA1 interacting DNA helicase 1 L homeolog)
- alas2.L (5'-aminolevulinate synthase 2 L homeolog)
- rfwd3.L (ring finger and WD repeat domain 3 L homeolog)
- xrcc2.S (DNA repair protein XRCC2-like S homeolog)
- gh1.L (growth hormone 1 L homeolog)
- fanci.L (FA complementation group I L homeolog)
- calr.L (calreticulin homeolog L)
- trnt1.L (tRNA nucleotidyl transferase, CCA-adding, 1 L homeolog)
- rps26.S (ribosomal protein S26 S homeolog)
- rpl35a.S (ribosomal protein L35a S homeolog)
- hspa9.L (heat shock protein family A (Hsp70) member 9 L homeolog)
- hscb.L (HscB mitochondrial iron-sulfur cluster co-chaperone L homeolog)
- ercc4.L (excision repair cross-complementation group 4 L homeolog)
- lars2.L (leucyl-tRNA synthetase 2 L homeolog)
- il10.L (interleukin 10 L homeolog)
- alas2.S (5'-aminolevulinate synthase 2 S homeolog)
